# macrophage colony-stimulating factor receptor binding

Organism: Mus musculus
Source: Gene Ontology annotations
Aspect: molecular function
Evidence codes: IBA biological aspect of ancestor; IEA electronic annotation; IPI physical interaction; ISO sequence orthology; ISS sequence or structural similarity

Binding to a macrophage colony-stimulating factor receptor.

Genes annotated directly (3):
- Csf1 (colony stimulating factor 1 (macrophage)): enables, IPI with Csf1r PMID:19017797; IPI with Csf1r (has input Csf1r) PMID:2408759
- Stap1 (signal transducing adaptor family member 1): enables, IPI with Csf1r PMID:19100238
- Il34 (interleukin 34): enables, IEA; IBA; ISO; ISS PMID:18467591

Identifier: GO:0005157
Synonyms: M-CSF receptor binding; macrophage colony stimulating factor receptor binding
Parent terms: is a cytokine receptor binding
